Gene set: Glioblastoma, IDH-Mutant
Species: Homo sapiens
Database: Enrichr library DisGeNET
Set type: genes associated with a disease
Resource: https://www.disgenet.org

Genes (15):
- TIMP3 (TIMP metallopeptidase inhibitor 3)
- PDGFRA (platelet derived growth factor receptor alpha)
- IDH1 (isocitrate dehydrogenase (NADP(+)) 1)
- EGFR (epidermal growth factor receptor)
- KIT (KIT proto-oncogene, receptor tyrosine kinase)
- IDH2 (isocitrate dehydrogenase (NADP(+)) 2)
- KDR (kinase insert domain receptor)
- MIR155 (microRNA 155)
- CDKN2A (cyclin dependent kinase inhibitor 2A)
- HRK (harakiri, BCL2 interacting protein)
- TP53 (tumor protein p53)
- RRAS (RAS related)
- PTEN (phosphatase and tensin homolog)
- MGMT (O-6-methylguanine-DNA methyltransferase)
- IDO1 (indoleamine 2,3-dioxygenase 1)
